Organism: Mus musculus
Source: miEAA, GO Annotations indirect mature

microRNAs (139):
- mmu-miR-105
- mmu-miR-10a-5p
- mmu-miR-10b-5p
- mmu-miR-1187
- mmu-miR-1192
- mmu-miR-1195
- mmu-miR-1198-5p
- mmu-miR-1199-5p
- mmu-miR-122-5p
- mmu-miR-124-3p
- mmu-miR-124-5p
- mmu-miR-126a-5p
- mmu-miR-129-5p
- mmu-miR-139-5p
- mmu-miR-140-5p
- mmu-miR-142a-5p
- mmu-miR-144-3p
- mmu-miR-146a-5p
- mmu-miR-148a-3p
- mmu-miR-149-5p
- mmu-miR-153-3p
- mmu-miR-154-5p
- mmu-miR-15a-5p
- mmu-miR-16-1-3p
- mmu-miR-16-5p
- mmu-miR-17-5p
- mmu-miR-181a-5p
- mmu-miR-183-5p
- mmu-miR-1843a-5p
- mmu-miR-185-5p
- mmu-miR-186-5p
- mmu-miR-1894-5p
- mmu-miR-1897-5p
- mmu-miR-1901
- mmu-miR-1903
- mmu-miR-1912-3p
- mmu-miR-1929-5p
- mmu-miR-1941-3p
- mmu-miR-1943-5p
- mmu-miR-1958
- mmu-miR-19a-3p
- mmu-miR-19b-3p
- mmu-miR-1a-3p
- mmu-miR-206-3p
- mmu-miR-20a-5p
- mmu-miR-210-3p
- mmu-miR-222-3p
- mmu-miR-26a-5p
- mmu-miR-27a-3p
- mmu-miR-28a-5p
- mmu-miR-290a-5p
- mmu-miR-292a-5p
- mmu-miR-297a-5p
- mmu-miR-298-5p
- mmu-miR-3058-5p
- mmu-miR-3059-5p
- mmu-miR-3065-5p
- mmu-miR-3072-3p
- mmu-miR-3076-5p
- mmu-miR-3082-5p
- mmu-miR-3089-5p
- mmu-miR-30e-5p
- mmu-miR-31-5p
- mmu-miR-3102-5p
- mmu-miR-3109-3p
- mmu-miR-323-5p
- mmu-miR-324-3p
- mmu-miR-324-5p
- mmu-miR-325-3p
- mmu-miR-326-3p
- mmu-miR-330-5p
- mmu-miR-337-3p
- mmu-miR-338-3p
- mmu-miR-338-5p
- mmu-miR-339-5p
- mmu-miR-340-5p
- mmu-miR-344d-3p
- mmu-miR-344e-3p
- mmu-miR-3473a
- mmu-miR-3473c
- mmu-miR-34a-3p
- mmu-miR-34a-5p
- mmu-miR-34b-3p
- mmu-miR-369-3p
- mmu-miR-370-3p
- mmu-miR-374b-5p
- mmu-miR-3966
- mmu-miR-3971
- mmu-miR-410-3p
- mmu-miR-425-5p
- mmu-miR-448-3p
- mmu-miR-466a-5p
- mmu-miR-466d-5p
- mmu-miR-466e-5p
- mmu-miR-466f-3p
- mmu-miR-466i-5p
- mmu-miR-466k
- mmu-miR-466l-5p
- mmu-miR-466p-5p
- mmu-miR-466q
- mmu-miR-467f
- mmu-miR-494-3p
- mmu-miR-495-3p
- mmu-miR-503-3p
- mmu-miR-511-3p
- mmu-miR-5125
- mmu-miR-5128
- mmu-miR-5135
- mmu-miR-541-5p
- mmu-miR-544-5p
- mmu-miR-546
- mmu-miR-669a-3-3p
- mmu-miR-669a-3p
- mmu-miR-669c-3p
- mmu-miR-669e-5p
- mmu-miR-669h-3p
- mmu-miR-669i
- mmu-miR-669j
- mmu-miR-669k-3p
- mmu-miR-669o-3p
- mmu-miR-672-3p
- mmu-miR-675-3p
- mmu-miR-692
- mmu-miR-706
- mmu-miR-708-5p
- mmu-miR-709
- mmu-miR-712-5p
- mmu-miR-7212-3p
- mmu-miR-741-3p
- mmu-miR-758-3p
- mmu-miR-759
- mmu-miR-760-5p
- mmu-miR-7b-5p
- mmu-miR-804
- mmu-miR-8118
- mmu-miR-876-5p
- mmu-miR-882
- mmu-miR-9-5p
- mmu-miR-98-5p

microRNA set: cell-cell signaling (GO:0007267)
